# WP1545 miRNAs involved in DDR

Organism: Homo sapiens
Source: miEAA, miRWalk Pathways mature

microRNAs (165):
hsa-let-7a-5p, hsa-let-7b, hsa-let-7b-5p, hsa-let-7c, hsa-let-7c-5p, hsa-let-7d-5p, hsa-let-7f-5p, hsa-let-7g-5p, hsa-let-7i-5p, hsa-miR-1-3p, hsa-miR-100-5p, hsa-miR-101-3p, hsa-miR-101-5p, hsa-miR-103a-3p, hsa-miR-106a-5p, hsa-miR-106b-5p, hsa-miR-107, hsa-miR-10a-5p, hsa-miR-10b-5p, hsa-miR-122-5p, hsa-miR-1229-3p, hsa-miR-124-3p, hsa-miR-125a-5p, hsa-miR-125b-5p, hsa-miR-126-3p,
hsa-miR-1260b, hsa-miR-1285-3p, hsa-miR-129-5p, hsa-miR-1303, hsa-miR-130b-3p, hsa-miR-132-3p, hsa-miR-135a-5p, hsa-miR-137-3p, hsa-miR-138-5p, hsa-miR-145-5p, hsa-miR-146a-5p, hsa-miR-146b-5p, hsa-miR-148a-3p, hsa-miR-149-3p, hsa-miR-149-5p, hsa-miR-150-5p, hsa-miR-151a-3p, hsa-miR-155-5p, hsa-miR-15a-5p, hsa-miR-15b-5p, hsa-miR-16-1-3p, hsa-miR-16-5p, hsa-miR-17-5p, hsa-miR-181a-5p, hsa-miR-181b-5p,
hsa-miR-182-5p, hsa-miR-183-5p, hsa-miR-185-5p, hsa-miR-18a-3p, hsa-miR-18a-5p, hsa-miR-190a-5p, hsa-miR-191-5p, hsa-miR-192-5p, hsa-miR-193b-3p, hsa-miR-195-5p, hsa-miR-196a-5p, hsa-miR-19a-3p, hsa-miR-19b-1-5p, hsa-miR-19b-3p, hsa-miR-200b-3p, hsa-miR-203a-3p, hsa-miR-205-5p, hsa-miR-208a-3p, hsa-miR-208b-3p, hsa-miR-20a-5p, hsa-miR-20b-5p, hsa-miR-21-5p, hsa-miR-210-3p, hsa-miR-214-3p, hsa-miR-215-5p,
hsa-miR-218-5p, hsa-miR-22-3p, hsa-miR-221-3p, hsa-miR-222-3p, hsa-miR-223-3p, hsa-miR-23b-3p, hsa-miR-24-3p, hsa-miR-25-3p, hsa-miR-26a-5p, hsa-miR-26b-5p, hsa-miR-27a-3p, hsa-miR-27b-3p, hsa-miR-28-5p, hsa-miR-296-5p, hsa-miR-298, hsa-miR-299-5p, hsa-miR-29a-3p, hsa-miR-29b-3p, hsa-miR-29c-3p, hsa-miR-302a-3p, hsa-miR-302c-3p, hsa-miR-30a-3p, hsa-miR-30a-5p, hsa-miR-30d-5p, hsa-miR-3144-3p,
hsa-miR-320a-3p, hsa-miR-320b, hsa-miR-324-5p, hsa-miR-328-3p, hsa-miR-330-3p, hsa-miR-331-3p, hsa-miR-335-5p, hsa-miR-338-3p, hsa-miR-342-3p, hsa-miR-342-5p, hsa-miR-345-5p, hsa-miR-34a-5p, hsa-miR-34b-3p, hsa-miR-34b-5p, hsa-miR-34c-5p, hsa-miR-362-3p, hsa-miR-363-3p, hsa-miR-365a-3p, hsa-miR-372-3p, hsa-miR-373-3p, hsa-miR-374a-5p, hsa-miR-374b-5p, hsa-miR-378a-3p, hsa-miR-380-5p, hsa-miR-421,
hsa-miR-423-3p, hsa-miR-423-5p, hsa-miR-424-5p, hsa-miR-425-5p, hsa-miR-429, hsa-miR-449a, hsa-miR-449b-5p, hsa-miR-449c-5p, hsa-miR-451a, hsa-miR-454-3p, hsa-miR-484, hsa-miR-485-5p, hsa-miR-503-5p, hsa-miR-504-5p, hsa-miR-505-5p, hsa-miR-515-3p, hsa-miR-519a-3p, hsa-miR-519b-3p, hsa-miR-519c-3p, hsa-miR-519d-3p, hsa-miR-519e-3p, hsa-miR-520a-3p, hsa-miR-520b-3p, hsa-miR-520h, hsa-miR-572,
hsa-miR-605-5p, hsa-miR-608, hsa-miR-612, hsa-miR-615-3p, hsa-miR-639, hsa-miR-654-3p, hsa-miR-657, hsa-miR-744-5p, hsa-miR-877-3p, hsa-miR-9-5p, hsa-miR-92a-3p, hsa-miR-93-5p, hsa-miR-942-5p, hsa-miR-96-5p, hsa-miR-98-5p
